Mammary-luminal Epithelial Cell Of Mammary Gland
Homo sapiens, Enrichr library Tabula Sapiens

Set type: marker genes of a cell type
Resource: https://tabula-sapiens-portal.ds.czbiohub.org/

Genes (100):
- ACTG1 (actin gamma 1)
- ANXA2 (annexin A2)
- AZGP1 (alpha-2-glycoprotein 1, zinc-binding)
- B2M (beta-2-microglobulin)
- CD24 (CD24 molecule)
- EEF1A1 (eukaryotic translation elongation factor 1 alpha 1)
- EEF1B2 (eukaryotic translation elongation factor 1 beta 2)
- EIF1 (eukaryotic translation initiation factor 1)
- FAU (FAU ubiquitin like and ribosomal protein S30 fusion)
- FTH1 (ferritin heavy chain 1)
- GAPDH (glyceraldehyde-3-phosphate dehydrogenase)
- H3-3B (H3.3 histone B)
- HSP90AB1 (heat shock protein 90 alpha family class B member 1)
- KRT15 (keratin 15)
- KRT18 (keratin 18)
- KRT19 (keratin 19)
- KRT7 (keratin 7)
- KRT8 (keratin 8)
- LDHA (lactate dehydrogenase A)
- MGP (matrix Gla protein)
- MT-ATP6 (mitochondrially encoded ATP synthase 6)
- MT-CO1 (mitochondrially encoded cytochrome c oxidase I)
- MT-CO2 (mitochondrially encoded cytochrome c oxidase II)
- MT-CO3 (mitochondrially encoded cytochrome c oxidase III)
- MT-CYB (mitochondrially encoded cytochrome b)
- MT-ND2 (mitochondrially encoded NADH dehydrogenase 2)
- MT-ND3 (mitochondrially encoded NADH dehydrogenase 3)
- MT-ND4 (mitochondrially encoded NADH dehydrogenase 4)
- NACA (nascent polypeptide associated complex subunit alpha)
- PTMA (prothymosin alpha)
- RACK1 (receptor for activated C kinase 1)
- RPL10A (ribosomal protein L10a)
- RPL11 (ribosomal protein L11)
- RPL12 (ribosomal protein L12)
- RPL13A (ribosomal protein L13a)
- RPL14 (ribosomal protein L14)
- RPL15 (ribosomal protein L15)
- RPL18 (ribosomal protein L18)
- RPL18A (ribosomal protein L18a)
- RPL19 (ribosomal protein L19)
- RPL21 (ribosomal protein L21)
- RPL23A (ribosomal protein L23a)
- RPL26 (ribosomal protein L26)
- RPL27A (ribosomal protein L27a)
- RPL28 (ribosomal protein L28)
- RPL29 (ribosomal protein L29)
- RPL3 (ribosomal protein L3)
- RPL30 (ribosomal protein L30)
- RPL32 (ribosomal protein L32)
- RPL34 (ribosomal protein L34)
- RPL35 (ribosomal protein L35)
- RPL35A (ribosomal protein L35a)
- RPL36 (ribosomal protein L36)
- RPL37 (ribosomal protein L37)
- RPL37A (ribosomal protein L37a)
- RPL39 (ribosomal protein L39)
- RPL41 (ribosomal protein L41)
- RPL5 (ribosomal protein L5)
- RPL6 (ribosomal protein L6)
- RPL7 (ribosomal protein L7)
- RPL7A (ribosomal protein L7a)
- RPL8 (ribosomal protein L8)
- RPL9 (ribosomal protein L9)
- RPLP0 (ribosomal protein lateral stalk subunit P0)
- RPLP1 (ribosomal protein lateral stalk subunit P1)
- RPLP2 (ribosomal protein lateral stalk subunit P2)
- RPS10 (ribosomal protein S10)
- RPS11 (ribosomal protein S11)
- RPS13 (ribosomal protein S13)
- RPS14 (ribosomal protein S14)
- RPS15 (ribosomal protein S15)
- RPS15A (ribosomal protein S15a)
- RPS16 (ribosomal protein S16)
- RPS18 (ribosomal protein S18)
- RPS19 (ribosomal protein S19)
- RPS2 (ribosomal protein S2)
- RPS21 (ribosomal protein S21)
- RPS23 (ribosomal protein S23)
- RPS24 (ribosomal protein S24)
- RPS27 (ribosomal protein S27)
- RPS27A (ribosomal protein S27a)
- RPS28 (ribosomal protein S28)
- RPS29 (ribosomal protein S29)
- RPS3 (ribosomal protein S3)
- RPS3A (ribosomal protein S3A)
- RPS4X (ribosomal protein S4 X-linked)
- RPS5 (ribosomal protein S5)
- RPS6 (ribosomal protein S6)
- RPS7 (ribosomal protein S7)
- RPS8 (ribosomal protein S8)
- RPS9 (ribosomal protein S9)
- RPSA (ribosomal protein SA)
- S100A10 (S100 calcium binding protein A10)
- S100A11 (S100 calcium binding protein A11)
- S100A6 (S100 calcium binding protein A6)
- SOD2 (superoxide dismutase 2)
- TMSB10 (thymosin beta 10)
- TPT1 (tumor protein, translationally-controlled 1)
- UBA52 (ubiquitin A-52 residue ribosomal protein fusion product 1)
- WFDC2 (WAP four-disulfide core domain 2)
